Organism: Rattus norvegicus
Source: Gene Ontology annotations
Aspect: biological process
Evidence codes: ISO sequence orthology

Genes annotated directly (1):
- Swap70 (switching B-cell complex subunit SWAP70): acts upstream of or within, ISO

Further genes annotated to more specific terms (43):
Aicda, Atm, Batf, Bcl11b, Ccr6, Cd40lg, Cyren, Dcaf1, Dclre1c, Ercc1, Exo1, Exosc3, Exosc6, Foxp1, Hmgb1, Hspd1, Lef1, Lig4, Mlh1, Msh2, Msh3, Msh6, Nbn, Ncaph, Nfkbiz,
Nhej1, Pcyt1a, Pms2, Polb, Prkdc, Rag1, Rag2, Rnf168, Rnf8, Sanbr, Smc2, Smc4, Tcf3, Tcf7, Ung, Xrcc4, Xrcc6, Yy1

GO term: somatic cell DNA recombination
Recombination occurring within or between DNA molecules in somatic cells.
Identifier: GO:0016444
Parent terms: is a DNA recombination
Child terms with annotated genes: somatic diversification of immune receptors via germline recombination within a single locus (44)
